Phenotype: sensitive to potassium chloride and methyl methanesulfonate
Species: Schizosaccharomyces pombe
Database: PomBase single-locus phenotype annotations
Description: A phenotype observed in the vegetative growth phase of the life cycle in which cells show increased sensitivity to a combination of potassium chloride and methyl methanesulfonate. Cells stop growing (and may die) at concentrations of potassium chloride and methyl methanesulfonate that allow wild type cells to grow.
Identifier: FYPO:0009082
Synonyms: hypersensitive to potassium chloride and methyl methanesulfonate; hypersensitive to potassium chloride and MMS; sensitive to potassium chloride and methyl methanesulfonate during vegetative growth; sensitive to potassium chloride and methyl methanesulfonate in combination; sensitive to potassium chloride and MMS; sensitive to potassium chloride and MMS during vegetative growth
Parent terms: is a increased sensitivity to chemical during vegetative growth

Genes whose perturbation gives this phenotype (386):
- adn2: adn2delta (deletion, cell growth assay) PMID:37787768
- adn3: adn3delta (deletion, cell growth assay) PMID:37787768
- agl1 (maltose alpha-glucosidase Agl1): agl1delta (deletion, cell growth assay) PMID:37787768
- agn1: agn1delta (deletion, cell growth assay) PMID:37787768
- alm1: alm1delta (deletion, cell growth assay) PMID:37787768
- alp14: alp14delta (deletion, cell growth assay) PMID:37787768
- aly2 (arrestin Aly1-like protein): aly2delta (deletion, cell growth assay) PMID:37787768
- amo1: amo1delta (deletion, cell growth assay) PMID:37787768
- apl2 (AP-1 adaptor complex beta subunit Apl2): apl2delta (deletion, cell growth assay) PMID:37787768
- apm4: apm4delta (deletion, cell growth assay) PMID:37787768
- apn2: apn2delta (deletion, cell growth assay) PMID:37787768
- arb2: arb2delta (deletion, cell growth assay) PMID:37787768
- arp42: arp42delta (deletion, cell growth assay) PMID:37787768
- arp6: arp6delta (deletion, cell growth assay) PMID:37787768
- art1: art1delta (deletion, cell growth assay) PMID:37787768
- ash2: ash2delta (deletion, cell growth assay) PMID:37787768
- ask1: ask1delta (deletion, cell growth assay) PMID:37787768
- atd2 (aldehyde dehydrogenase): atd2delta (deletion, cell growth assay) PMID:37787768
- atf1: atf1delta (deletion, cell growth assay) PMID:37787768
- atg22 (vacuolar amino acid transmembrane transporter Atg22): atg22delta (deletion, cell growth assay) PMID:37787768
- atg24: atg24delta (deletion, cell growth assay) PMID:37787768
- atg43 (mitophagy receptor Atg43): atg43delta (deletion, cell growth assay) PMID:37787768
- atp7 (F0-ATPase subunit D): atp7delta (deletion, cell growth assay) PMID:37787768
- bch1: bch1delta (deletion, cell growth assay) PMID:37787768
- brc1: brc1delta (deletion, cell growth assay) PMID:37787768
- bst1: bst1delta (deletion, cell growth assay) PMID:37787768
- cbp1: cbp1delta (deletion, cell growth assay) PMID:37787768
- cbp3: cbp3delta (deletion, cell growth assay) PMID:37787768
- cbs2: cbs2delta (deletion, cell growth assay) PMID:37787768
- cch1: cch1delta (deletion, cell growth assay) PMID:37787768
- ccq1: ccq1delta (deletion, cell growth assay) PMID:37787768
- cds1: cds1delta (deletion, cell growth assay) PMID:37787768
- cfh1: cfh1delta (deletion, cell growth assay) PMID:37787768
- cfr1: cfr1delta (deletion, cell growth assay) PMID:37787768
- cgs2: cgs2delta (deletion, cell growth assay) PMID:37787768
- chk1: chk1delta (deletion, cell growth assay) PMID:37787768
- chl1: chl1delta (deletion, cell growth assay) PMID:37787768
- chr4: chr4delta (deletion, cell growth assay) PMID:37787768
- cid12: cid12delta (deletion, cell growth assay) PMID:37787768
- cid13: cid13delta (deletion, cell growth assay) PMID:37787768
- cis4: cis4delta (deletion, cell growth assay) PMID:37787768
- ckk2: ckk2delta (deletion, cell growth assay) PMID:37787768
- clr2: clr2delta (deletion, cell growth assay) PMID:37787768
- clr5: clr5delta (deletion, cell growth assay) PMID:37787768
- cmk2: cmk2delta (deletion, cell growth assay) PMID:37787768
- cmt1: cmt1delta (deletion, cell growth assay) PMID:37787768
- cnp3: cnp3delta (deletion, cell growth assay) PMID:37787768
- coa5: coa5delta (deletion, cell growth assay) PMID:37787768
- coq10: coq10delta (deletion, cell growth assay) PMID:37787768
- coq12: coq12delta (deletion, cell growth assay) PMID:37787768
- coq4: coq4delta (deletion, cell growth assay) PMID:37787768
- cqd1: cqd1delta (deletion, cell growth assay) PMID:37787768
- crb2: crb2delta (deletion, cell growth assay) PMID:37787768
- csc4: csc4delta (deletion, cell growth assay) PMID:37787768
- csx1: csx1delta (deletion, cell growth assay) PMID:37787768
- ctf1: ctf1delta (deletion, cell growth assay) PMID:37787768
- ctf18 (Ctf18 RFC-like complex subunit Ctf18): ctf18delta (deletion, cell growth assay) PMID:37787768
- ctf8: ctf8delta (deletion, cell growth assay) PMID:37787768
- cti1: cti1delta (deletion, cell growth assay) PMID:37787768
- cti6: cti6delta (deletion, cell growth assay) PMID:37787768
- ctp1: ctp1delta (deletion, cell growth assay) PMID:37787768
- cts2: cts2delta (deletion, cell growth assay) PMID:37787768
- cul4: cul4delta (deletion, cell growth assay) PMID:37787768
- cwf14: cwf14delta (deletion, cell growth assay) PMID:37787768
- cyb502: cyb502delta (deletion, cell growth assay) PMID:37787768
- cyp9: cyp9delta (deletion, cell growth assay) PMID:37787768
- cyr1: cyr1delta (deletion, cell growth assay) PMID:37787768
- cys11: cys11delta (deletion, cell growth assay) PMID:37787768
- dad2: dad2delta (deletion, cell growth assay) PMID:37787768
- dad3: dad3delta (deletion, cell growth assay) PMID:37787768
- dal51: dal51delta (deletion, cell growth assay) PMID:37787768
- dap1: dap1delta (deletion, cell growth assay) PMID:37787768
- dbl8: dbl8delta (deletion, cell growth assay) PMID:37787768
- dbp7: dbp7delta (deletion, cell growth assay) PMID:37787768
- dep1: dep1delta (deletion, cell growth assay) PMID:37787768
- dhm2 (protein dhm2): dhm2delta (deletion, cell growth assay) PMID:37787768
- did2: did2delta (deletion, cell growth assay) PMID:37787768
- dip1: dip1delta (deletion, cell growth assay) PMID:37787768
- dis2: dis2delta (deletion, cell growth assay) PMID:37787768
- dis32: dis32delta (deletion, cell growth assay) PMID:37787768
- dnf2 (phospholipid-transporting ATPase): dnf2delta (deletion, cell growth assay) PMID:37787768
- dom34: dom34delta (deletion, cell growth assay) PMID:37787768
- dot2: dot2delta (deletion, cell growth assay) PMID:37787768
- dph1: dph1delta (deletion, cell growth assay) PMID:37787768
- dph4: dph4delta (deletion, cell growth assay) PMID:37787768
- dph5: dph5delta (deletion, cell growth assay) PMID:37787768
- dri1: dri1delta (deletion, cell growth assay) PMID:37787768
- dss1: dss1delta (deletion, cell growth assay) PMID:37787768
- duo1: duo1delta (deletion, cell growth assay) PMID:37787768
- eaf6: eaf6delta (deletion, cell growth assay) PMID:37787768
- efr3: efr3delta (deletion, cell growth assay) PMID:37787768
- eki1: eki1delta (deletion, cell growth assay) PMID:37787768
- elg1: elg1delta (deletion, cell growth assay) PMID:37787768
- elp4: elp4delta (deletion, cell growth assay) PMID:37787768
- emc7: emc7delta (deletion, cell growth assay) PMID:37787768
- eng1: eng1delta (deletion, cell growth assay) PMID:37787768
- ept1 (CDP-alcohol phosphatidyltransferase class-I family protein): ept1delta (deletion, cell growth assay) PMID:37787768
- erg5: erg5delta (deletion, cell growth assay) PMID:37787768
- eri1: eri1delta (deletion, cell growth assay) PMID:37787768
- fab1: fab1delta (deletion, cell growth assay) PMID:37787768
- fft3: fft3delta (deletion, cell growth assay) PMID:37787768
- fic1 (contractile ring-membrane anchor Fic1): fic1delta (deletion, cell growth assay) PMID:37787768
- fil1: fil1delta (deletion, cell growth assay) PMID:37787768
- fml1: fml1delta (deletion, cell growth assay) PMID:37787768
- for3: for3delta (deletion, cell growth assay) PMID:37787768
- fta6: fta6delta (deletion, cell growth assay) PMID:37787768
- gar2 (nucleolin): gar2delta (deletion, cell growth assay) PMID:37787768
- ght5: ght5delta (deletion, cell growth assay) PMID:37787768
- gid2: gid2delta (deletion, cell growth assay) PMID:37787768
- gih35 (ATP-dependent RNA helicase): gih35delta (deletion, cell growth assay) PMID:37787768
- git1: git1delta (deletion, cell growth assay) PMID:37787768
- git11 (heterotrimeric G protein gamma subunit Git11): git11delta (deletion, cell growth assay) PMID:37787768
- git3: git3delta (deletion, cell growth assay) PMID:37787768
- git5: git5delta (deletion, cell growth assay) PMID:37787768
- glc8: glc8delta (deletion, cell growth assay) PMID:37787768
- glm2: glm2delta (deletion, cell growth assay) PMID:37787768
- gor2: gor2delta (deletion, cell growth assay) PMID:37787768
- gpa1: gpa1delta (deletion, cell growth assay) PMID:37787768
- gpa2: gpa2delta (deletion, cell growth assay) PMID:37787768
- gpd1: gpd1delta (deletion, cell growth assay) PMID:37787768
- gpl1: gpl1delta (deletion, cell growth assay) PMID:37787768
- grx5: grx5delta (deletion, cell growth assay) PMID:37787768
- gto1: gto1delta (deletion, cell growth assay) PMID:37787768
- gyp3 (GTPase-activating protein Gyp3): gyp3delta (deletion, cell growth assay) PMID:37787768
- hac1 (2-hydroxyacyl-CoA lyase Hac1): hac1delta (deletion, cell growth assay) PMID:37787768
- hal3: hal3delta (deletion, cell growth assay) PMID:37787768
- hap2: hap2delta (deletion, cell growth assay) PMID:37787768
- his3: his3delta (deletion, cell growth assay) PMID:37787768
- his5: his5delta (deletion, cell growth assay) PMID:37787768
- hit1: hit1delta (deletion, cell growth assay) PMID:37787768
- hrb1: hrb1delta (deletion, cell growth assay) PMID:37787768
- hse1: hse1delta (deletion, cell growth assay) PMID:37787768
- hsp3101: hsp3101delta (deletion, cell growth assay) PMID:37787768
- hus1: hus1delta (deletion, cell growth assay) PMID:37787768
- icp55: icp55delta (deletion, cell growth assay) PMID:37787768
- iec1: iec1delta (deletion, cell growth assay) PMID:37787768
- iec3: iec3delta (deletion, cell growth assay) PMID:37787768
- ies6: ies6delta (deletion, cell growth assay) PMID:37787768
- ilv3: ilv3delta (deletion, cell growth assay) PMID:37787768
- imp1: imp1delta (deletion, cell growth assay) PMID:37787768
- int6: int6delta (deletion, cell growth assay) PMID:37787768
- isp3: isp3delta (deletion, cell growth assay) PMID:37787768
- iss9: iss9delta (deletion, cell growth assay) PMID:37787768
- isu1: isu1delta (deletion, cell growth assay) PMID:37787768
- ivn1: ivn1delta (deletion, cell growth assay) PMID:37787768
- kin1: kin1delta (deletion, cell growth assay) PMID:37787768
- kpa1 (DinB-like DNA repair polymerase kappa): kpa1delta (deletion, cell growth assay) PMID:37787768
- ksp1: ksp1delta (deletion, cell growth assay) PMID:37787768
- ldb1: ldb1delta (deletion, cell growth assay) PMID:37787768
- leo1: leo1delta (deletion, cell growth assay) PMID:37787768
- lon1: lon1delta (deletion, cell growth assay) PMID:37787768
- mcs4: mcs4delta (deletion, cell growth assay) PMID:37787768
- med18: med18delta (deletion, cell growth assay) PMID:37787768
- med6: med6delta (deletion, cell growth assay) PMID:37787768
- met10: met10delta (deletion, cell growth assay) PMID:37787768
- met11: met11delta (deletion, cell growth assay) PMID:37787768
- met8: met8delta (deletion, cell growth assay) PMID:37787768
- mhf2: mhf2delta (deletion, cell growth assay) PMID:37787768
- mid1: mid1delta (deletion, cell growth assay) PMID:37787768
- mik1 (M phase inhibitor protein kinase Mik1): mik1delta (deletion, cell growth assay) PMID:37787768
- mmb1: mmb1delta (deletion, cell growth assay) PMID:37787768
- mmd1: mmd1delta (deletion, cell growth assay) PMID:37787768
- mrc1: mrc1delta (deletion, cell growth assay) PMID:37787768
- mre11: mre11delta (deletion, cell growth assay) PMID:37787768
- mrpl39 (mitochondrial ribosomal protein subunit bL33m): mrpl39delta (deletion, cell growth assay) PMID:37787768
- mrpl50: mrpl50delta (deletion, cell growth assay) PMID:37787768
- mrs3: mrs3delta (deletion, cell growth assay) PMID:37787768
- msd1 (microtubule-anchoring factor Msd1): msd1delta (deletion, cell growth assay) PMID:37787768
- mso1: mso1delta (deletion, cell growth assay) PMID:37787768
- mss116: mss116delta (deletion, cell growth assay) PMID:37787768
- mtg1: mtg1delta (deletion, cell growth assay) PMID:37787768
- mub1: mub1delta (deletion, cell growth assay) PMID:37787768
- mug113: mug113delta (deletion, cell growth assay) PMID:37787768
- mug51: whr1delta (deletion, cell growth assay) PMID:37787768
- myh1: myh1delta (deletion, cell growth assay) PMID:37787768
- myo1: myo1delta (deletion, cell growth assay) PMID:37787768
- naa20: naa20delta (deletion, cell growth assay) PMID:37787768
- nap1: nap1delta (deletion, cell growth assay) PMID:37787768
- nat2: nat2delta (deletion, cell growth assay) PMID:37787768
- ndi1: ndi1delta (deletion, cell growth assay) PMID:37787768
- nem1: nem1delta (deletion, cell growth assay) PMID:37787768
- nep2: nep2delta (deletion, cell growth assay) PMID:37787768
- nht1 (Ino80 complex HMG box subunit Nht1): nht1delta (deletion, cell growth assay) PMID:37787768
- npp106: npp106delta (deletion, cell growth assay) PMID:37787768
- nrl1 (NRDE-2 family protein): nrl1delta (deletion, cell growth assay) PMID:37787768
- nse5: nse5delta (deletion, cell growth assay) PMID:37787768
- nth1: nth1delta (deletion, cell growth assay) PMID:37787768
- nup124: nup124delta (deletion, cell growth assay) PMID:37787768
- nup132: nup132delta (deletion, cell growth assay) PMID:37787768
- nup37: nup37delta (deletion, cell growth assay) PMID:37787768
- ogm1: ogm1delta (deletion, cell growth assay) PMID:37787768
- pac2: pac2delta (deletion, cell growth assay) PMID:37787768
- paf1: paf1delta (deletion, cell growth assay) PMID:37787768
- pan3: pan3delta (deletion, cell growth assay) PMID:37787768
- pcf2 (CAF assembly factor complex subunit B Pcf2): pcf2delta (deletion, cell growth assay) PMID:37787768
- pdb1: pdb1delta (deletion, cell growth assay) PMID:37787768
- pdk1: pdk1delta (deletion, cell growth assay) PMID:37787768
- pdx1: pdx1delta (deletion, cell growth assay) PMID:37787768
- pet127: pet127delta (deletion, cell growth assay) PMID:37787768
- pet801: pet801delta (deletion, cell growth assay) PMID:37787768
- pfl8: pfl8delta (deletion, cell growth assay) PMID:37787768
- pgl1: pgl1delta (deletion, cell growth assay) PMID:37787768
- pgt1: pgt1delta (deletion, cell growth assay) PMID:37787768
- phb2: phb2delta (deletion, cell growth assay) PMID:37787768
- pht1 (histone H2A.Z-like protein Pht1): pht1delta (deletion, cell growth assay) PMID:37787768
- pka1: pka1delta (deletion, cell growth assay) PMID:37787768
- pku80: pku80delta (deletion, cell growth assay) PMID:37787768
- plb1: plb1delta (deletion, cell growth assay) PMID:37787768
- plr1: plr1delta (deletion, cell growth assay) PMID:37787768
- pmk1: pmk1delta (deletion, cell growth assay) PMID:37787768
- pmp1: pmp1delta (deletion, cell growth assay) PMID:37787768
- pmr1: pmr1delta (deletion, cell growth assay) PMID:37787768
- pmt3: pmt3delta (deletion, cell growth assay) PMID:37787768
- png2: png2delta (deletion, cell growth assay) PMID:37787768
- ppa2: ppa2delta (deletion, cell growth assay) PMID:37787768
- pph3: pph3delta (deletion, cell growth assay) PMID:37787768
- ppk26: pan302delta (deletion, cell growth assay) PMID:37787768
- ppm1: ppm1delta (deletion, cell growth assay) PMID:37787768
- ppr7: ppr7delta (deletion, cell growth assay) PMID:37787768
- pqr1: pqr1delta (deletion, cell growth assay) PMID:37787768
- prz1: prz1delta (deletion, cell growth assay) PMID:37787768
- psl1: psl1delta (deletion, cell growth assay) PMID:37787768
- ptc1: ptc1delta (deletion, cell growth assay) PMID:37787768
- ptf2: ptf2delta (deletion, cell growth assay) PMID:37787768
- pub1: pub1delta (deletion, cell growth assay) PMID:37787768
- puf4 (RNA-binding protein): puf4delta (deletion, cell growth assay) PMID:37787768
- pus7: pus7delta (deletion, cell growth assay) PMID:37787768
- pxl1: pxl1delta (deletion, cell growth assay) PMID:37787768
- pyp1: pyp1delta (deletion, cell growth assay) PMID:37787768
- pzh1: pzh1delta (deletion, cell growth assay) PMID:37787768
- rad1: rad1delta (deletion, cell growth assay) PMID:37787768
- rad13: rad13delta (deletion, cell growth assay) PMID:37787768
- rad16: rad16delta (deletion, cell growth assay) PMID:37787768
- rad17: rad17delta (deletion, cell growth assay) PMID:37787768
- rad2: rad2delta (deletion, cell growth assay) PMID:37787768
- rad24: rad24delta (deletion, cell growth assay) PMID:37787768
- rad25: rad25delta (deletion, cell growth assay) PMID:37787768
- rad26: rad26delta (deletion, cell growth assay) PMID:37787768
- rad3: rad3delta (deletion, cell growth assay) PMID:37787768
- rad50: rad50delta (deletion, cell growth assay) PMID:37787768
- rad51: rad51delta (deletion, cell growth assay) PMID:37787768
- rad52: rad52delta (deletion, cell growth assay) PMID:37787768
- rad57: rad57delta (deletion, cell growth assay) PMID:37787768
- rad8: rad8delta (deletion, cell growth assay) PMID:37787768
- rad9: rad9delta (deletion, cell growth assay) PMID:37787768
- raf1: raf1delta (deletion, cell growth assay) PMID:37787768
- rap1: rap1delta (deletion, cell growth assay) PMID:37787768
- rav1: rav1delta (deletion, cell growth assay) PMID:37787768
- rcd1: rcd1delta (deletion, cell growth assay) PMID:37787768
- rdl1: rdl1delta (deletion, cell growth assay) PMID:37787768
- rds1: rds1delta (deletion, cell growth assay) PMID:37787768
- rev3: rev3delta (deletion, cell growth assay) PMID:37787768
- rex1: rex1delta (deletion, cell growth assay) PMID:37787768
- rga7: rga7delta (deletion, cell growth assay) PMID:37787768
- rgp1: rgp1delta (deletion, cell growth assay) PMID:37787768
- rhp14: rhp14delta (deletion, cell growth assay) PMID:37787768
- rhp18: rhp18delta (deletion, cell growth assay) PMID:37787768
- rhp26: rhp26delta (deletion, cell growth assay) PMID:37787768
- ric1: ric1delta (deletion, cell growth assay) PMID:37787768
- rik1: rik1delta (deletion, cell growth assay) PMID:37787768
- rlc1: rlc1delta (deletion, cell growth assay) PMID:37787768
- rlp1: rlp1delta (deletion, cell growth assay) PMID:37787768
- rnc1: rnc1delta (deletion, cell growth assay) PMID:37787768
- rpa34: rpa34delta (deletion, cell growth assay) PMID:37787768
- rpb9: rpb9delta (deletion, cell growth assay) PMID:37787768
- rpl1101: rpl1101delta (deletion, cell growth assay) PMID:37787768
- rpl1202: rpl1202delta (deletion, cell growth assay) PMID:37787768
- rpl2802: rpl2802delta (deletion, cell growth assay) PMID:37787768
- rpn10 (proteasome regulatory particle base subunit RPN10): rpn10delta (deletion, cell growth assay) PMID:37787768
- rps1101: rps1101delta (deletion, cell growth assay) PMID:37787768
- rps3002: rps3002delta (deletion, cell growth assay) PMID:37787768
- rqh1: rqh1delta (deletion, cell growth assay) PMID:37787768
- rsa1: rsa1delta (deletion, cell growth assay) PMID:37787768
- rsc58: rsc58delta (deletion, cell growth assay) PMID:37787768
- rtf2: rtf2delta (deletion, cell growth assay) PMID:37787768
- rtn1: rtn1delta (deletion, cell growth assay) PMID:37787768
- rtt109: rtt109delta (deletion, cell growth assay) PMID:37787768
- ryh1: ryh1delta (deletion, cell growth assay) PMID:37787768
- saw1: saw1delta (deletion, cell growth assay) PMID:37787768
- sck1: sck1delta (deletion, cell growth assay) PMID:37787768
- scs7: scs7delta (deletion, cell growth assay) PMID:37787768
- sde2: sde2delta (deletion, cell growth assay) PMID:37787768
- sep1: sep1delta (deletion, cell growth assay) PMID:37787768
- set9: set9delta (deletion, cell growth assay) PMID:37787768
- sfr1: sfr1delta (deletion, cell growth assay) PMID:37787768
- sft2: sft2delta (deletion, cell growth assay) PMID:37787768
- shd1: shd1delta (deletion, cell growth assay) PMID:37787768
- sin1: sin1delta (deletion, cell growth assay) PMID:37787768
- siw14: siw14delta (deletion, cell growth assay) PMID:37787768
- slm9: slm9delta (deletion, cell growth assay) PMID:37787768
- slr1: slr1delta (deletion, cell growth assay) PMID:37787768
- sls1 (translation factor Sls1): sls1delta (deletion, cell growth assay) PMID:37787768
- sno1: sno1delta (deletion, cell growth assay) PMID:37787768
- sod2: sod2delta (deletion, cell growth assay) PMID:37787768
- sod22: sod22delta (deletion, cell growth assay) PMID:37787768
- spc19: spc19delta (deletion, cell growth assay) PMID:37787768
- spc34 (DASH complex subunit Spc34): spc34delta (deletion, cell growth assay) PMID:37787768
- spo13 (protein Spo13): spo13delta (deletion, cell growth assay) PMID:37787768
- SPOM_SPAC1039.08 (serine acetyltransferase): soa1delta (deletion, cell growth assay) PMID:37787768
- SPOM_SPAC1071.09C (putative DNAJC9 family protein): djc9delta (deletion, cell growth assay) PMID:37787768
- SPOM_SPAC16A10.03C: SPAC16A10.03cdelta (deletion, cell growth assay) PMID:37787768
- SPOM_SPAC16E8.13: SPAC16E8.13delta (deletion, cell growth assay) PMID:37787768
- SPOM_SPAC186.07C: SPAC186.07cdelta (deletion, cell growth assay) PMID:37787768
- SPOM_SPAC1B3.02C: SPAC1B3.02cdelta (deletion, cell growth assay) PMID:37787768
- SPOM_SPAC1B3.08: SPAC1B3.08delta (deletion, cell growth assay) PMID:37787768
- SPOM_SPAC1F12.10C: SPAC1F12.10cdelta (deletion, cell growth assay) PMID:37787768
- SPOM_SPAC22G7.03: SPAC22G7.03delta (deletion, cell growth assay) PMID:37787768
- SPOM_SPAC29B12.11C: SPAC29B12.11cdelta (deletion, cell growth assay) PMID:37787768
- SPOM_SPAC2G11.09: SPAC2G11.09delta (deletion, cell growth assay) PMID:37787768
- SPOM_SPAC4H3.01: SPAC4H3.01delta (deletion, cell growth assay) PMID:37787768
- SPOM_SPAC607.06C: SPAC607.06cdelta (deletion, cell growth assay) PMID:37787768
- SPOM_SPAC644.09: SPAC644.09delta (deletion, cell growth assay) PMID:37787768
- SPOM_SPAC694.04C: myg1delta (deletion, cell growth assay) PMID:37787768
- SPOM_SPAC823.09C: SPAC823.09cdelta (deletion, cell growth assay) PMID:37787768
- SPOM_SPAC9.02C: SPAC9.02cdelta (deletion, cell growth assay) PMID:37787768
- SPOM_SPAC9G1.07: SPAC9G1.07delta (deletion, cell growth assay) PMID:37787768
- SPOM_SPAP27G11.14C: SPAP27G11.14cdelta (deletion, cell growth assay) PMID:37787768
- SPOM_SPAPB24D3.07C: SPAPB24D3.07cdelta (deletion, cell growth assay) PMID:37787768
- SPOM_SPBC1198.03C: SPBC1198.03cdelta (deletion, cell growth assay) PMID:37787768
- SPOM_SPBC12D12.05C: SPBC12D12.05cdelta (deletion, cell growth assay) PMID:37787768
- SPOM_SPBC146.02: SPBC146.02delta (deletion, cell growth assay) PMID:37787768
- SPOM_SPBC16G5.07C: sto1delta (deletion, cell growth assay) PMID:37787768
- SPOM_SPBC215.01: gyp4delta (deletion, cell growth assay) PMID:37787768
- SPOM_SPBC21H7.03C: SPBC21H7.03cdelta (deletion, cell growth assay) PMID:37787768
- SPOM_SPBC557.02C: SPBC557.02cdelta (deletion, cell growth assay) PMID:37787768
- SPOM_SPBC557.05: SPBC557.05delta (deletion, cell growth assay) PMID:37787768
- SPOM_SPBC577.11: SPBC577.11delta (deletion, cell growth assay) PMID:37787768
- SPOM_SPBPB10D8.07C: ssu4delta (deletion, cell growth assay) PMID:37787768
- SPOM_SPCC1183.02: SPCC1183.02delta (deletion, cell growth assay) PMID:37787768
- SPOM_SPCC622.01C: SPCC622.01cdelta (deletion, cell growth assay) PMID:37787768
- SPOM_SPCC622.15C (uncharacterized protein): SPCC622.15cdelta (deletion, cell growth assay) PMID:37787768
- SPOM_SPCC70.08C: SPCC70.08cdelta (deletion, cell growth assay) PMID:37787768
- SPOM_SPCC794.15: SPCC794.15delta (deletion, cell growth assay) PMID:37787768
- SPOM_SPCC965.14C: fcy1delta (deletion, cell growth assay) PMID:37787768
- srb11: srb11delta (deletion, cell growth assay) PMID:37787768
- srk1: srk1delta (deletion, cell growth assay) PMID:37787768
- srs2: srs2delta (deletion, cell growth assay) PMID:37787768
- ssr3: ssr3delta (deletion, cell growth assay) PMID:37787768
- sst2: sst2delta (deletion, cell growth assay) PMID:37787768
- sst4: sst4delta (deletion, cell growth assay) PMID:37787768
- stc1: stc1delta (deletion, cell growth assay) PMID:37787768
- sti1: sti1delta (deletion, cell growth assay) PMID:37787768
- svf1: svf1delta (deletion, cell growth assay) PMID:37787768
- swc2: swc2delta (deletion, cell growth assay) PMID:37787768
- swc3: swc3delta (deletion, cell growth assay) PMID:37787768
- swc5: swc5delta (deletion, cell growth assay) PMID:37787768
- swd1: swd1delta (deletion, cell growth assay) PMID:37787768
- swd22: swd22delta (deletion, cell growth assay) PMID:37787768
- swi3: swi3delta (deletion, cell growth assay) PMID:37787768
- swr1 (Swr1 complex histone chaperone module subunit, SNF2 family ATP-dependent chromatin remodeller Swr1): swr1delta (deletion, cell growth assay) PMID:37787768
- sws1 (SWIM domain-containing Srs2-interacting protein 1): sws1delta (deletion, cell growth assay) PMID:37787768
- tah18: tah18delta (deletion, cell growth assay) PMID:37787768
- tam6 (protein tam6): dmo2delta (deletion, cell growth assay) PMID:37787768
- thi201 (phosphomethylpyrimidine kinase Thi201): thi201delta (deletion, cell growth assay) PMID:37787768
- tim11: tim11delta (deletion, cell growth assay) PMID:37787768
- tma23: tma23delta (deletion, cell growth assay) PMID:37787768
- toe1: toe1delta (deletion, cell growth assay) PMID:37787768
- tor1 (TORC2 serine/threonine protein kinase Tor1): tor1delta (deletion, cell growth assay) PMID:37787768
- tra1: tra1delta (deletion, cell growth assay) PMID:37787768
- trm13: trm13delta (deletion, cell growth assay) PMID:37787768
- trm5: trm5delta (deletion, cell growth assay) PMID:37787768
- trs130: trs130delta (deletion, cell growth assay) PMID:37787768
- trx2: trx2delta (deletion, cell growth assay) PMID:37787768
- uba2: uba2delta (deletion, cell growth assay) PMID:37787768
- uba42: uba42delta (deletion, cell growth assay) PMID:37787768
- ubc12: ubc12delta (deletion, cell growth assay) PMID:37787768
- ubc13: ubc13delta (deletion, cell growth assay) PMID:37787768
- ubi1: ubi1delta (deletion, cell growth assay) PMID:37787768
- ubp14: ubp14delta (deletion, cell growth assay) PMID:37787768
- ubp2: ubp2delta (deletion, cell growth assay) PMID:37787768
- upf2 (nonsense-mediated decay protein Upf2): upf2delta (deletion, cell growth assay) PMID:37787768
- upf3: upf3delta (deletion, cell growth assay) PMID:37787768
- vip1: vip1delta (deletion, cell growth assay) PMID:37787768
- vps11 (HOPs complex subunit Pep5/Vps11): vps11delta (deletion, cell growth assay) PMID:37787768
- vps17: vps17delta (deletion, cell growth assay) PMID:37787768
- vps28: vps28delta (deletion, cell growth assay) PMID:37787768
- vps4: vps4delta (deletion, cell growth assay) PMID:37787768
- vps66: vps66delta (deletion, cell growth assay) PMID:37787768
- vps71: vps71delta (deletion, cell growth assay) PMID:37787768
- wdr83: wdr83delta (deletion, cell growth assay) PMID:37787768
- whi2: whi2delta (deletion, cell growth assay) PMID:37787768
- wwm2 (protein wwm2): wwm2delta (deletion, cell growth assay) PMID:37787768
- xan1: xan1delta (deletion, cell growth assay) PMID:37787768
- yam8: yam8delta (deletion, cell growth assay) PMID:37787768
- ymc1: ymc1delta (deletion, cell growth assay) PMID:37787768
- ypa1: ypa1delta (deletion, cell growth assay) PMID:37787768
